Organism: Mus musculus
Source: Alliance of Genome Resources disease annotations
Evidence codes: IEA electronic annotation

Associated genes (1):
- Scn2a (sodium channel, voltage-gated, type II, alpha): implicated via orthology, IEA based on SCN2A (Hsa)

Disease: benign familial infantile seizures 3
A benign familial infantile epilepsy that is characterized by afebrile partial complex or generalized tonic-clonic seizures occurring between 3 and 12 months of age with a good response to medication and no neurologic sequelae and that has material basis in mutations in the SCN2A gene on chromosome 2q24.
Identifier: DOID:0081116
Synonyms: benign familial infantile convulsions 3; benign familial neonatal convulsions 3; benign familial neonatal-infantile seizures; benign neonatal epilepsy, 3; BFIC3; BFIS3
Parent terms: is a autosomal dominant disease; is a benign familial infantile epilepsy
